DDX5 (Homo sapiens): relations recorded in curated interaction databases (part 1 of 2)

DDX5 interacts with AAR2 (BioGRID) [PMID 28515276]; ABL1 (IntAct/BioGRID) [PMID 25852190]; ACE2 (BioGRID) [PMID 36057605]; ACTB (IntAct) [PMID 15047060]; ADARB1 (BioGRID) [PMID 32433965]; AFG1L (BIND) [PMID 15660129]; AGO1 (IntAct/BioGRID) [PMID 17932509]; AGO2 (IntAct/BioGRID) [PMID 17932509]; AGR2 (BioGRID) [PMID 30575818]; AGRN (BioGRID) [PMID 29872149]; AHCY (IntAct/BioGRID) [PMID 28877994, 35831314]; AIMP2 (BioGRID) [PMID 35546148]; AIRE (IntAct/BioGRID) [PMID 20085707, 27365398]; AKAP12 (BIND) [PMID 15660129]; AKAP8 (BioGRID/HPRD) [PMID 11279182]; AKT1 (IntAct/BioGRID) [PMID 20856200, 35831314]; ALDH8A1 (BIND) [PMID 15660129]; ALYREF (IntAct) [PMID 23143267]; ANLN (BioGRID) [PMID 31586073]; ANXA1 (IntAct) [PMID 15047060]; ANXA2 (IntAct) [PMID 15047060]; ANXA6 (IntAct) [PMID 15047060]; APEX1 (BioGRID) [PMID 28986522]; AR (BioGRID) [PMID 18829551, 35785414]; ARAF (IntAct/BioGRID) [PMID 25852190, 29777862].
DDX5 interacts with ARF6 (IntAct) [PMID 17353931]; ARHGAP24 (BioGRID) [PMID 36168627]; ARMC8 (IntAct/BioGRID) [PMID 27173435]; ARRB2 (IntAct/BioGRID) [PMID 17620599]; ASF1B (BioGRID) [PMID 35831314]; ATF1 (BioGRID) [PMID 25192599, 29884807, 35271311, 35831314]; ATG13 (BioGRID) [PMID 35271311]; ATP5F1A (IntAct) [PMID 15047060]; ATXN2 (IntAct/BioGRID) [PMID 26184334, 26344197]; ATXN2L (BioGRID) [PMID 26344197]; AURKA (BioGRID) [PMID 23443559]; AURKB (BioGRID) [PMID 23443559, 31586073]; BAP1 (BioGRID) [PMID 35446349]; BIRC3 (BioGRID) [PMID 30948266]; BRCA1 (BioGRID) [PMID 26831064]; BRD2 (BIND) [PMID 15660129]; BRD4 (BioGRID) [PMID 31239290]; BRD7 (BioGRID) [PMID 30940648]; BTF3 (BioGRID) [PMID 33644029]; BTRC (BioGRID) [PMID 36199071]; CAGE1 (BIND) [PMID 15660129]; CALM1 (BioGRID/HPRD) [PMID 7525583, 15840729, 17696464]; CALM2 (BioGRID/HPRD) [PMID 7525583, 15840729, 17696464]; CALM3 (BioGRID/HPRD) [PMID 7525583, 15840729, 17696464]; CAMSAP2 (BioGRID) [PMID 35831314].
DDX5 interacts with CAND1 (IntAct/BioGRID) [PMID 21145461]; CAPZA1 (BioGRID) [PMID 35831314]; CAPZB (BioGRID) [PMID 35271311, 35831314]; CARS1 (BioGRID) [PMID 35831314]; CASP8 (IntAct) [PMID 34591642]; CBL (BioGRID) [PMID 36470425]; CBLL1 (IntAct/BioGRID) [PMID 36266428]; CBX7 (BioGRID) [PMID 28111200]; CCDC8 (BioGRID) [PMID 24711643]; CCN2 (BIND) [PMID 15660129]; CCNF (BioGRID) [PMID 36114006]; CCNT1 (BioGRID) [PMID 27684187]; CCT2 (BioGRID) [PMID 35831314]; CCT3 (BioGRID) [PMID 35831314]; CCT4 (BioGRID) [PMID 35831314]; CCT5 (BioGRID) [PMID 35831314]; CCT6A (BioGRID) [PMID 35831314]; CCT7 (BioGRID) [PMID 35831314]; CCT8 (BioGRID) [PMID 35831314]; CD2BP2 (BioGRID) [PMID 28561026]; CD4 (IntAct/BioGRID) [PMID 15047060]; CD81 (BioGRID) [PMID 23463506]; CDC37 (IntAct/BioGRID) [PMID 16611982, 24189400]; CDC5L (IntAct/BioGRID) [PMID 20467437]; CDC6 (BioGRID) [PMID 31160578].
DDX5 interacts with CDK14 (IntAct) [PMID 23602568]; CDK2 (BioGRID) [PMID 25852190]; CDK5RAP2 (BioGRID) [PMID 29162697]; CDK9 (BioGRID) [PMID 17643375, 26209609, 35604033]; CDKL2 (IntAct/BioGRID) [PMID 32707033]; CDKN1A (BIND) [PMID 15660129]; CELF1 (BioGRID) [PMID 29395067]; CENPA (IntAct/DIP/BioGRID) [PMID 20080577]; CEP250 (BioGRID) [PMID 23443559]; CEP63 (IntAct) [PMID 35709258]; CFTR (IntAct) [PMID 29924966, 36012204]; CGAS (BIND) [PMID 15660129]; CHD3 (IntAct/BioGRID) [PMID 20676135, 28977666]; CHD4 (BioGRID) [PMID 28977666]; CHMP4B (BioGRID) [PMID 31586073]; CHMP4C (BioGRID) [PMID 31586073]; CIC (BioGRID) [PMID 29844126]; CIT (BioGRID) [PMID 31586073]; CITED2 (BIND) [PMID 15660129]; CLK2 (IntAct) [PMID 23602568]; CMTR1 (BioGRID) [PMID 30320910]; CNR1 (BIND) [PMID 15660129]; CNTNAP1 (BioGRID) [PMID 30792309]; COPS5 (IntAct/BioGRID) [PMID 21145461]; COPS6 (IntAct/BioGRID) [PMID 21145461].
DDX5 interacts with CPSF6 (BioGRID) [PMID 26344197, 35271311]; CRBN (BioGRID) [PMID 26990986]; CREBBP (BioGRID/HPRD) [PMID 12527917]; CRK (BioGRID) [PMID 19380743]; CRY1 (IntAct) [PMID 23133559]; CTBP1 (IntAct) [PMID 31041561]; CTCF (BioGRID) [PMID 30459231]; CTNNB1 (BioGRID) [PMID 16230076, 27684187, 35831314]; CTPS2 (BioGRID) [PMID 35831314]; CTTN (IntAct) [PMID 28877994]; CUL1 (IntAct/BioGRID) [PMID 21145461]; CUL2 (IntAct/BioGRID) [PMID 21145461]; CUL3 (IntAct/BioGRID) [PMID 21145461, 35563538]; CUL4A (IntAct/BioGRID) [PMID 21145461, 32235678]; CUL4B (IntAct/BioGRID) [PMID 21145461, 28225217]; CUL5 (IntAct/BioGRID) [PMID 21145461]; CUL7 (BioGRID) [PMID 24711643]; CYLD (BioGRID) [PMID 27591049]; DAPK1 (IntAct/BioGRID) [PMID 25852190]; DBNL (BioGRID) [PMID 22863883]; DCAF4 (BioGRID) [PMID 37689310]; DCUN1D1 (IntAct/BioGRID) [PMID 21145461]; DDRGK1 (BioGRID) [PMID 32807901]; DDX1 (BioGRID) [PMID 35831314]; DDX17 (BIND/IntAct/DIP/BioGRID/HPRD) [PMID 10837141, 12595555, 15298701, 15848144, 19626115, 19995069 and 9 more].
DDX5 interacts with DDX18 (BioGRID) [PMID 26344197]; DDX21 (BioGRID) [PMID 35271311]; DDX23 (BioGRID/HPRD) [PMID 15848144, 34079125]; DDX3X (IntAct/DIP/BioGRID) [PMID 15047060, 20080577, 34445801, 35831314]; DDX41 (IntAct) [PMID 25920683]; DDX6 (IntAct) [PMID 26184334]; DERL1 (BioGRID) [PMID 28137758]; DGCR8 (DIP/BioGRID) [PMID 17765891, 19626115]; DHRS2 (IntAct) [PMID 15047060]; DHX15 (BioGRID) [PMID 22939629, 26344197, 35831314]; DHX36 (BioGRID) [PMID 26344197]; DHX38 (BioGRID) [PMID 22939629]; DHX9 (IntAct/BioGRID/HPRD) [PMID 15848144, 22365833, 26344197, 35271311, 35831314]; DICER1 (IntAct) [PMID 21858095]; DISC1 (IntAct) [PMID 31413325]; DNAJB11 (BioGRID) [PMID 35831314]; DNAJC2 (BioGRID) [PMID 26344197]; DOT1L (BioGRID) [PMID 35850772]; DPF2 (BioGRID) [PMID 28533407]; DROSHA (IntAct/DIP/BioGRID) [PMID 18548003, 19626115, 22222205, 23482664]; DSP (DIP) [PMID 20080577]; DTX2 (BioGRID) [PMID 35198878]; DUX4 (IntAct/BioGRID) [PMID 26816005]; DUX4L9 (IntAct/BioGRID) [PMID 26816005]; DYNC1LI1 (BioGRID) [PMID 35831314].
DDX5 interacts with DYRK2 (IntAct/BioGRID) [PMID 32707033]; E2F1 (BioGRID) [PMID 32939012]; ECT2 (BioGRID) [PMID 31586073]; EDC3 (IntAct) [PMID 26184334]; EDC4 (IntAct/BioGRID) [PMID 26184334, 26344197]; EED (BioGRID) [PMID 24457600, 27338022, 33754075]; EEF1A1 (BIND) [PMID 15660129]; EEF1B2 (IntAct) [PMID 15047060]; EEF2 (BioGRID) [PMID 22939629]; EFTUD2 (BioGRID/HPRD) [PMID 15848144, 28515276]; EGFR (IntAct/BioGRID) [PMID 28065597, 31980649]; EIF2A (BioGRID) [PMID 26344197]; EIF3B (IntAct) [PMID 15047060]; EIF3C (IntAct) [PMID 15047060]; EIF3D (IntAct) [PMID 15047060]; EIF3E (IntAct) [PMID 15047060]; EIF3F (BioGRID) [PMID 31527668]; EIF3I (IntAct) [PMID 15047060]; EIF3K (IntAct) [PMID 15047060]; EIF3M (IntAct) [PMID 15047060]; EIF4A1 (DIP/BioGRID) [PMID 20080577, 35831314]; EIF4A2 (IntAct) [PMID 15047060]; EIF4A3 (BioGRID) [PMID 22939629, 26344197]; EIF4B (BioGRID) [PMID 35831314]; EIF4ENIF1 (IntAct) [PMID 26184334].
DDX5 interacts with ELAC2 (BioGRID) [PMID 26344197]; ELAVL1 (BioGRID/HPRD) [PMID 15848144, 29395067, 35271311]; ELOC (BioGRID) [PMID 35831314]; EMC9 (BioGRID) [PMID 35271311]; ENO1 (IntAct) [PMID 15047060]; EP300 (IntAct/BioGRID/HPRD) [PMID 12527917, 19995069, 20663877, 33742100]; EPRS1 (BioGRID) [PMID 22939629, 35831314]; ERCC6 (BioGRID) [PMID 26030138]; ERG (BioGRID) [PMID 21575865]; ERO1A (BioGRID) [PMID 22863883]; ESR1 (BIND/IntAct/BioGRID/HPRD) [PMID 12738788, 19995069, 20308691, 20663877, 21182205, 25604459]; EWSR1 (BioGRID) [PMID 29884807, 35831314]; EXOSC10 (IntAct) [PMID 23143267]; EZH2 (BioGRID) [PMID 24457600, 27338022, 33754075, 36517590]; EZR (BIND) [PMID 15660129]; FAF1 (BioGRID) [PMID 28443643]; FANCD2 (BioGRID) [PMID 31180492]; FARSB (IntAct) [PMID 15047060]; FBL (IntAct/BioGRID/HPRD) [PMID 10837141, 15848144]; FBP1 (BioGRID) [PMID 32041737]; FBXO46 (BioGRID) [PMID 23658844]; FBXO6 (BioGRID) [PMID 22268729]; FBXO7 (BioGRID) [PMID 27503909]; FBXW4 (BioGRID) [PMID 23658844]; FKBP10 (BioGRID) [PMID 22863883].
DDX5 interacts with FLNA (DIP) [PMID 20080577]; FLNB (BioGRID) [PMID 35831314]; FMR1 (IntAct) [PMID 32525608]; FN1 (BioGRID) [PMID 19738201]; FOLR1 (BioGRID) [PMID 34185411]; FOXO1 (BioGRID) [PMID 36964488]; FOXO3 (BIND) [PMID 15660129]; FOXP4 (BIND) [PMID 15660129]; FRS3 (BioGRID) [PMID 25814554]; FUS (IntAct/BioGRID) [PMID 25192599, 27460707, 29884807, 35271311, 35831314]; FZR1 (BioGRID) [PMID 33306668]; G3BP1 (IntAct) [PMID 34901782]; GABARAP (IntAct) [PMID 20562859]; GABARAPL1 (IntAct) [PMID 20562859]; GABARAPL2 (IntAct) [PMID 20562859]; GAPDH (IntAct) [PMID 15047060]; GATA4 (BioGRID) [PMID 35182466]; GET4 (BioGRID) [PMID 35831314]; GFRA1 (BioGRID) [PMID 35831314]; GJA1 (BIND) [PMID 15660129]; GLDC (BioGRID) [PMID 34244482]; GMPS (BioGRID) [PMID 26344197]; GNAI2 (IntAct) [PMID 15047060]; GOLIM4 (BioGRID) [PMID 22939629]; GRB2 (IntAct) [PMID 12577067].
DDX5 interacts with GSK3A (BioGRID) [PMID 27684187]; GSK3B (IntAct/BioGRID) [PMID 17353931, 30711629]; GSTK1 (IntAct) [PMID 17353931]; GSTM3 (BioGRID) [PMID 35831314]; GTF2I (BioGRID) [PMID 35831314]; GTPBP4 (BioGRID) [PMID 26344197]; H1-10 (HPRD) [PMID 15848144]; H1-2 (HPRD) [PMID 15848144]; H2AC6 (BIND) [PMID 15660129]; H2BC10 (IntAct) [PMID 15047060]; H2BC11 (BIND) [PMID 15660129]; H2BC13 (BIND) [PMID 15660129]; H2BC4 (IntAct) [PMID 15047060]; H2BC6 (IntAct) [PMID 15047060]; H2BC7 (IntAct) [PMID 15047060]; H2BC8 (IntAct) [PMID 15047060]; H4C1 (BioGRID) [PMID 30804502]; H4C11 (BioGRID) [PMID 30804502]; H4C12 (BioGRID) [PMID 30804502]; H4C13 (BioGRID) [PMID 30804502]; H4C14 (BioGRID) [PMID 30804502]; H4C15 (BioGRID) [PMID 30804502]; H4C16 (BioGRID) [PMID 30804502]; H4C2 (BioGRID) [PMID 30804502]; H4C3 (BioGRID) [PMID 30804502].
DDX5 interacts with H4C4 (BioGRID) [PMID 30804502]; H4C5 (BioGRID) [PMID 30804502]; H4C6 (BioGRID) [PMID 30804502]; H4C8 (BioGRID) [PMID 30804502]; H4C9 (BioGRID) [PMID 30804502]; HDAC1 (IntAct/BioGRID) [PMID 15298701, 17369852, 19995069, 20022962, 20663877]; HDAC2 (BioGRID) [PMID 19995069, 20663877, 30737378]; HDAC3 (BioGRID) [PMID 19995069, 20663877]; HDAC6 (BioGRID) [PMID 35676659]; HDGF (IntAct/BioGRID) [PMID 21907836, 35831314]; HEXIM1 (BioGRID) [PMID 29845934]; HEY1 (BioGRID) [PMID 27129302]; HJURP (DIP) [PMID 20080577]; HLA-A (BIND) [PMID 15660129]; HNRNPA0 (IntAct/BioGRID) [PMID 22365833, 22939629]; HNRNPA1 (IntAct/BioGRID/HPRD) [PMID 15047060, 15848144, 17643375, 22446626, 25324306, 34079125 and 1 more]; HNRNPA2B1 (IntAct/BioGRID/HPRD) [PMID 15047060, 15848144, 35271311]; HNRNPA3 (BioGRID/HPRD) [PMID 15848144, 35271311]; HNRNPC (BioGRID/HPRD) [PMID 15848144, 35271311]; HNRNPD (IntAct) [PMID 15047060]; HNRNPDL (BioGRID) [PMID 35271311, 35831314]; HNRNPF (BioGRID) [PMID 22939629, 26344197]; HNRNPH1 (IntAct/BioGRID) [PMID 15047060, 17643375, 22365833, 26344197, 35271311, 35831314]; HNRNPH2 (IntAct/BioGRID) [PMID 22365833, 26184334]; HNRNPH3 (IntAct/BioGRID) [PMID 22365833, 35831314].
DDX5 interacts with HNRNPK (IntAct/BioGRID/HPRD) [PMID 15848144, 22365833, 35831314]; HNRNPL (BioGRID/HPRD) [PMID 15848144, 35271311]; HNRNPM (BioGRID) [PMID 22939629, 35831314]; HNRNPR (BioGRID/HPRD) [PMID 15848144, 26344197, 35271311, 35831314]; HNRNPU (IntAct/DIP/BioGRID/HPRD) [PMID 15848144, 20080577, 26496610, 35271311, 35831314]; HNRNPUL1 (BioGRID) [PMID 35831314]; HOTAIR (BioGRID) [PMID 27338022]; HSCB (IntAct/BioGRID) [PMID 28380382]; HSP90AA1 (IntAct) [PMID 15047060]; HSP90AB1 (IntAct) [PMID 15047060]; HSPA5 (BioGRID) [PMID 35831314, 36042349]; HSPA8 (IntAct/BioGRID) [PMID 15047060, 32687490]; HSPD1 (IntAct) [PMID 15047060]; IFI16 (BioGRID) [PMID 31665637]; IFI44L (HPRD) [PMID 15848144]; IGF2BP1 (BioGRID) [PMID 35271311]; IGF2BP3 (BioGRID) [PMID 22939629, 26344197, 29212181]; IGSF8 (BioGRID) [PMID 23463506]; IKBKE (IntAct) [PMID 17353931]; IKZF1 (BioGRID) [PMID 35583604]; IKZF3 (BioGRID) [PMID 35583604]; IL7R (BioGRID) [PMID 23151878]; ILF2 (BioGRID) [PMID 35831314]; ILF3 (BioGRID) [PMID 35271311, 35831314]; ILK (IntAct/BioGRID) [PMID 25852190].
DDX5 interacts with IMPDH1 (BioGRID) [PMID 26344197]; INO80B (BioGRID) [PMID 28561026]; INPPL1 (BioGRID) [PMID 19380743]; INS (BioGRID) [PMID 32457219]; IPO11 (BioGRID) [PMID 17643375, 35271311]; IQGAP1 (BioGRID) [PMID 27684187]; ITFG1 (BioGRID) [PMID 25437307]; ITGA4 (BioGRID) [PMID 22623428]; ITPR3 (BIND) [PMID 15660129]; JMJD6 (IntAct) [PMID 24498420]; JUN (IntAct) [PMID 25609649]; KCTD10 (BioGRID) [PMID 31280863]; KCTD9 (BioGRID) [PMID 36055981]; KHDRBS1 (IntAct/BioGRID) [PMID 22365833]; KHDRBS2 (BioGRID) [PMID 17643375]; KIF14 (BioGRID) [PMID 31586073]; KIF20A (BioGRID) [PMID 31586073]; KIF23 (BioGRID) [PMID 31586073]; KIN (BioGRID) [PMID 24140279]; KPNB1 (IntAct) [PMID 15047060]; L1TD1 (IntAct) [PMID 25702638]; LAMA4 (BIND) [PMID 15660129]; LARP7 (BioGRID) [PMID 26725010, 29845934]; LCK (IntAct) [PMID 15047060]; LGALS9 (BioGRID) [PMID 31995728].
DDX5 interacts with LIN28A (IntAct) [PMID 34816099]; LINC00624 (BioGRID) [PMID 36252997]; LMNA (BioGRID) [PMID 25948554]; LMO7 (DIP) [PMID 20080577]; LRPPRC (IntAct) [PMID 15047060]; LRRK2 (IntAct) [PMID 24725412, 31046837]; LRSAM1 (BioGRID) [PMID 22863883]; LSM12 (IntAct) [PMID 26184334]; LSM2 (IntAct) [PMID 26184334]; LUC7L2 (BioGRID) [PMID 26344197]; LUZP4 (BioGRID) [PMID 25662211]; MAEA (IntAct/BioGRID) [PMID 27173435]; MAGEA3 (BioGRID) [PMID 31267705]; MAP1LC3A (IntAct/BioGRID) [PMID 20562859, 22963397]; MAP1LC3B (IntAct) [PMID 20562859]; MAP2K3 (BioGRID) [PMID 27684187]; MAP3K14 (IntAct) [PMID 14743216]; MAP3K7 (BIND/IntAct) [PMID 14743216, 15660129]; MAPK10 (BioGRID) [PMID 23602568]; MAPKAPK2 (BioGRID) [PMID 23482664]; MAPT (IntAct) [PMID 26269332, 35063084]; MAST3 (IntAct/BioGRID) [PMID 25852190]; MAT2A (BioGRID) [PMID 35831314]; MATR3 (IntAct/BioGRID) [PMID 26496610, 29511296, 29884807]; MAU2 (BioGRID) [PMID 31010829].
DDX5 interacts with MAX (BIND) [PMID 12808131]; MBD3 (IntAct/BioGRID) [PMID 20676135]; MBD5 (BioGRID) [PMID 36180891]; MBD6 (BioGRID) [PMID 36180891]; MBNL1 (BioGRID) [PMID 21900255]; MCM2 (BioGRID) [PMID 25963833]; MCM3 (BioGRID) [PMID 35831314]; MCM5 (BioGRID) [PMID 25963833]; MCM7 (BioGRID) [PMID 22939629]; MCRIP2 (IntAct) [PMID 26184334]; MDFI (BIND) [PMID 15660129]; MDM2 (BioGRID) [PMID 24147044]; ME1 (BIND) [PMID 15660129]; MED12 (BioGRID) [PMID 27684187]; MEN1 (BioGRID) [PMID 35850772]; MEPCE (BioGRID) [PMID 17643375, 29845934]; METTL14 (IntAct/BioGRID) [PMID 29507755]; METTL3 (IntAct/BioGRID) [PMID 29507755]; MEX3C (IntAct) [PMID 22863774]; MGMT (BioGRID) [PMID 16226712]; MKI67 (HPRD) [PMID 15848144]; MME (IntAct) [PMID 15047060]; MOSPD2 (IntAct) [PMID 29858488]; MTCH2 (BioGRID) [PMID 27684187]; MTF1 (BioGRID) [PMID 28416769].
DDX5 interacts with MTO1 (BIND) [PMID 15660129]; MTREX (BioGRID) [PMID 26344197]; MYC (BIND/BioGRID) [PMID 12808131, 29467282, 35013218, 35604033, 36424410]; MYCN (BioGRID) [PMID 35013218]; MYL12A (IntAct) [PMID 15047060]; MYL6 (IntAct) [PMID 15047060]; MYOD1 (BioGRID) [PMID 17011493]; NAA40 (BioGRID) [PMID 33916271]; NACA (BioGRID) [PMID 26344197]; NAE1 (BioGRID) [PMID 35831314]; NAPA (IntAct) [PMID 28877994]; NAPG (IntAct) [PMID 28877994]; NBN (BioGRID) [PMID 30179224]; NBR1 (BioGRID) [PMID 33545068]; NCAPD3 (IntAct) [PMID 29028794]; NCBP1 (IntAct) [PMID 32960270]; NCBP2 (IntAct) [PMID 32960270]; NCL (IntAct/BioGRID/HPRD) [PMID 15047060, 15848144, 35831314]; NCOA1 (HPRD) [PMID 11250900]; NCOA2 (HPRD) [PMID 11250900]; NCOA3 (HPRD) [PMID 11250900]; NDN (IntAct/BioGRID) [PMID 32529326]; NDRG1 (IntAct/BioGRID/HPRD) [PMID 17220478]; NEDD8 (IntAct/BioGRID) [PMID 21145461]; NFAT5 (IntAct) [PMID 22266867].
DDX5 interacts with NFKB1 (BioGRID) [PMID 35604033]; NFX1 (BioGRID) [PMID 17267499, 31059266]; NIFK (BioGRID) [PMID 34079125]; NKRF (BioGRID) [PMID 35271311]; NLRP12 (IntAct) [PMID 32226298]; NOLC1 (HPRD) [PMID 15848144]; NONO (BioGRID/HPRD) [PMID 15848144, 35831314]; NOP2 (HPRD) [PMID 15848144]; NPM1 (IntAct/DIP/HPRD) [PMID 15047060, 15848144, 20080577]; NR2C2 (BioGRID) [PMID 30463901]; NR2E1 (BioGRID) [PMID 26965827]; NR4A1 (BioGRID) [PMID 33087562]; NTRK1 (BioGRID) [PMID 25921289]; NUDT5 (BioGRID) [PMID 35831314]; NUFIP2 (IntAct) [PMID 26184334]; NUMA1 (BioGRID) [PMID 35831314]; NUP205 (DIP) [PMID 25210169]; NUP35 (BioGRID) [PMID 32344865]; NUPR1 (BioGRID) [PMID 32780723]; NXF1 (IntAct/BioGRID) [PMID 22658674, 23143267, 29395067]; OBSL1 (BioGRID) [PMID 24711643]; OGT (BioGRID) [PMID 32994395]; OSTM1 (BIND) [PMID 15660129]; OTUB1 (BioGRID) [PMID 18954305]; OVOL2 (BioGRID) [PMID 35896951].
DDX5 interacts with PABPC1 (IntAct/BioGRID) [PMID 26184334, 35831314]; PABPC3 (IntAct) [PMID 26184334]; PABPC4 (BioGRID) [PMID 22863883]; PAGE4 (BioGRID) [PMID 32698014]; PAK4 (IntAct) [PMID 29100370]; PARP1 (HPRD) [PMID 15848144]; PCBP1 (BioGRID) [PMID 27684187, 35102251]; PCNA (IntAct) [PMID 26030842]; PDE10A (BIND) [PMID 15660129]; PDZD8 (BioGRID) [PMID 35271311]; PFN2 (BioGRID) [PMID 35831314]; PGR (IntAct) [PMID 33846359]; PHB1 (IntAct/BioGRID) [PMID 15047060, 27025967]; PHF1 (BioGRID) [PMID 29846670]; PHGDH (IntAct) [PMID 28877994]; PHLDA3 (IntAct) [PMID 17353931]; PIAS1 (BioGRID/HPRD) [PMID 15848144, 17369852]; PIH1D1 (BioGRID) [PMID 28515276]; PIK3CA (IntAct/BioGRID) [PMID 18230642, 18624398]; PIN1 (BioGRID) [PMID 16055720]; PINK1 (BioGRID) [PMID 31300519]; PLEKHA4 (BioGRID) [PMID 31091453]; PLEKHA7 (IntAct) [PMID 28877994]; POLD1 (BioGRID) [PMID 27684187]; POLR2A (IntAct/BioGRID) [PMID 12527917, 17011493, 29884807].
DDX5 interacts with PPIE (BioGRID) [PMID 27684187]; PPP1CB (BioGRID) [PMID 35831314]; PPP1CC (BioGRID) [PMID 30344098]; PPP1R13L (DIP) [PMID 25210169]; PRC1 (BioGRID) [PMID 31586073]; PRDX3 (BioGRID) [PMID 35831314]; PRICKLE4 (BIND) [PMID 15660129]; PRKAB2 (IntAct) [PMID 24625528]; PRKACB (BioGRID) [PMID 34244791]; PRKAR1A (BioGRID) [PMID 35831314]; PRKCA (HPRD) [PMID 7525583]; PRKDC (DIP/BioGRID/HPRD) [PMID 15848144, 20080577, 22939629, 25210169]; PRKN (BioGRID) [PMID 24244333, 32929329, 35256949, 35509820]; PRMT1 (BioGRID) [PMID 34728620]; PRPF19 (BioGRID) [PMID 22939629]; PRPF40A (BioGRID) [PMID 22939629]; PRPF8 (BioGRID/HPRD) [PMID 15848144, 28515276]; PRPSAP1 (BioGRID) [PMID 22863883]; PRSS1 (BioGRID) [PMID 22939629]; PSMA3 (BioGRID) [PMID 22079093]; PSMD10 (BioGRID) [PMID 35831314]; PSMD14 (BioGRID) [PMID 30745168]; PSME1 (BioGRID) [PMID 35831314]; PSME3 (BioGRID) [PMID 29934401]; PSPC1 (BioGRID) [PMID 35271311].